# MYO5B-related progressive familial intrahepatic cholestasis ORPHA:480491

Organism: Homo sapiens
Source: Enrichr library Orphanet Augmented 2021
Set type: genes associated with a disease
Resource: http://www.orphadata.org/

Genes (101):
- AFDN (afadin, adherens junction formation factor)
- AGR2 (anterior gradient 2, protein disulphide isomerase family member)
- AP1M2 (adaptor related protein complex 1 subunit mu 2)
- ARFGEF3 (ARFGEF family member 3)
- ARHGEF16 (Rho guanine nucleotide exchange factor 16)
- ATP2C2 (ATPase secretory pathway Ca2+ transporting 2)
- B3GNT3 (UDP-GlcNAc:betaGal beta-1,3-N-acetylglucosaminyltransferase 3)
- BAIAP2L1 (BAR/IMD domain containing adaptor protein 2 like 1)
- C11orf52 (chromosome 11 open reading frame 52)
- C1orf210 (chromosome 1 open reading frame 210)
- CAMSAP3 (calmodulin regulated spectrin associated protein family member 3)
- CBLC (Cbl proto-oncogene C)
- CDH1 (cadherin 1)
- CDS1 (CDP-diacylglycerol synthase 1)
- CGN (cingulin)
- CHMP4C (charged multivesicular body protein 4C)
- CKMT1A (creatine kinase, mitochondrial 1A)
- CKMT1B (creatine kinase, mitochondrial 1B)
- CLDN3 (claudin 3)
- CLDN4 (claudin 4)
- COBL (cordon-bleu WH2 repeat protein)
- CRB3 (crumbs cell polarity complex component 3)
- CXADR (CXADR cell adhesion molecule)
- DDR1 (discoidin domain receptor tyrosine kinase 1)
- DSG2 (desmoglein 2)
- DSP (desmoplakin)
- EFNA1 (ephrin A1)
- EGFR (epidermal growth factor receptor)
- EHF (ETS homologous factor)
- ELF3 (E74 like ETS transcription factor 3)
- EPB41L4B (erythrocyte membrane protein band 4.1 like 4B)
- EPCAM (epithelial cell adhesion molecule)
- EPN3 (epsin 3)
- EPPK1 (epiplakin 1)
- ERBB2 (erb-b2 receptor tyrosine kinase 2)
- ERBB3 (erb-b2 receptor tyrosine kinase 3)
- ESRP1 (epithelial splicing regulatory protein 1)
- ESRP2 (epithelial splicing regulatory protein 2)
- FAM110C (family with sequence similarity 110 member C)
- FAT1 (FAT atypical cadherin 1)
- FHIP1A (FHF complex subunit HOOK interacting protein 1A)
- FOXA1 (forkhead box A1)
- GAREM1 (GRB2 associated regulator of MAPK1 subtype 1)
- GRB7 (growth factor receptor bound protein 7)
- GRHL2 (grainyhead like transcription factor 2)
- HSD11B2 (hydroxysteroid 11-beta dehydrogenase 2)
- IRF6 (interferon regulatory factor 6)
- KCNK1 (potassium two pore domain channel subfamily K member 1)
- KIAA1217 (KIAA1217)
- KIAA1671 (KIAA1671)
- KRT19 (keratin 19)
- KRT8 (keratin 8)
- LAD1 (ladinin 1)
- LAMA3 (laminin subunit alpha 3)
- LRIG3 (leucine rich repeats and immunoglobulin like domains 3)
- LRRC1 (leucine rich repeat containing 1)
- MAGI1 (membrane associated guanylate kinase, WW and PDZ domain containing 1)
- MAL2 (mal, T cell differentiation protein 2)
- MARVELD3 (MARVEL domain containing 3)
- MISP (mitotic spindle positioning)
- MYH14 (myosin heavy chain 14)
- MYO5B (myosin VB)
- MYO5C (myosin VC)
- MYO6 (myosin VI)
- NCKAP1 (NCK associated protein 1)
- NPNT (nephronectin)
- OCLN (occludin)
- OVOL2 (ovo like zinc finger 2)
- PATJ (PATJ crumbs cell polarity complex component)
- PCDH1 (protocadherin 1)
- PERP (p53 apoptosis effector related to PMP22)
- PKP2 (plakophilin 2)
- PKP3 (plakophilin 3)
- PLEKHA7 (pleckstrin homology domain containing A7)
- PLS1 (plastin 1)
- PPL (periplakin)
- PRR15L (proline rich 15 like)
- PRSS8 (serine protease 8)
- PTPN3 (protein tyrosine phosphatase non-receptor type 3)
- PTPRF (protein tyrosine phosphatase receptor type F)
- PTPRK (protein tyrosine phosphatase receptor type K)
- RAB17 (RAB17, member RAS oncogene family)
- RAB25 (RAB25, member RAS oncogene family)
- RBBP8NL (RBBP8 N-terminal like)
- RHPN2 (rhophilin Rho GTPase binding protein 2)
- RIPK4 (receptor interacting serine/threonine kinase 4)
- S100A14 (S100 calcium binding protein A14)
- SACK1B (scaffolding CK1 anchoring protein B)
- SDC1 (syndecan 1)
- SHROOM3 (shroom family member 3)
- SLC44A3 (solute carrier family 44 member 3)
- SOWAHB (sosondowah ankyrin repeat domain family member B)
- SOX9 (SRY-box transcription factor 9)
- SYT7 (synaptotagmin 7)
- TJP1 (tight junction protein 1)
- TMEM125 (transmembrane protein 125)
- TMPRSS2 (transmembrane serine protease 2)
- TOM1L1 (target of myb1 like 1 membrane trafficking protein)
- TSPAN1 (tetraspanin 1)
- WWC1 (WW and C2 domain containing 1)
- YAP1 (Yes1 associated transcriptional regulator)
